# centrosome duplication

Organism: Homo sapiens
Source: Harmonizome dataset GO Biological Process Annotations 2015
Set type: biological process

The replication of a centrosome, a structure comprised of a pair of centrioles and peri-centriolar material from which a microtubule spindle apparatus is organized. (Gene Ontology, GO_0051298)

Genes (13):
ARHGEF10, BRCA2, BRSK1, CCP110, CDK2, CEP152, FBXW5, NDE1, PKD2, ROCK2, SASS6, STIL, USP33

Link: http://amigo.geneontology.org/amigo/term/GO:0051298
